Organism: Homo sapiens
Source: Enrichr library BioPlex 2017
Set type: proteins that physically interact with the named protein or belong to its complex
Resource: http://bioplex.hms.harvard.edu/

Genes (16):
- ACOT7 (acyl-CoA thioesterase 7)
- CORO1A (coronin 1A)
- CYB5A (cytochrome b5 type A)
- DLK2 (delta like non-canonical Notch ligand 2)
- EXOC1 (exocyst complex component 1)
- GGA1 (golgi associated, gamma adaptin ear containing, ARF binding protein 1)
- HOXC4 (homeobox C4)
- MLF1 (myeloid leukemia factor 1)
- PXDC1 (PX domain containing 1)
- RFTN1 (raftlin, lipid raft linker 1)
- RFTN2 (raftlin family member 2)
- SGF29 (SAGA complex associated factor 29)
- TRIM11 (tripartite motif containing 11)
- TRO (trophinin)
- TUFT1 (tuftelin 1)
- VIPR2 (vasoactive intestinal peptide receptor 2)

Gene set: RABGAP1L
